Disease: prothrombin deficiency
Species: Danio rerio
Database: Alliance of Genome Resources disease annotations
Description: A thrombophilia that is characterized by bleeding symptoms due to low levels of circulating prothrombin, and has material basis in autosomal recessive inheritance of homozygous or compound heterozygous mutation in the gene encoding coagulation factor II, also known as prothrombin, on chromosome 11p11.
Identifier: DOID:2235
Synonyms: congenital factor II deficiency; factor II deficiencies; factor II deficiency; hypoprothrombinemia; hypoprothrombinemias
Parent terms: is a autosomal recessive disease; is a hemorrhagic disease; is a thrombophilia; is a Inherited Blood Coagulation Disease; is a Coagulation Protein Disorders
Evidence codes: IEA electronic annotation

Associated genes (3):
- f2 (coagulation factor II, thrombin): implicated via orthology, IEA based on F2 (Hsa)
- f7 (coagulation factor VII): marker via orthology, IEA based on F7 (Rno)
- f7i (coagulation factor VIIi): marker via orthology, IEA based on F7 (Rno)
